Gene list: transcriptionally
Species: Homo sapiens
Database: Harmonizome dataset GeneRIF Biological Term Annotations
Set type: biological term
Association: gene-biological term associations from literature-supported statements describing functions of genes
Measurement: association by literature curation

Genes (344):
ABCB1, ABCG2, ACAT2, ACTL6A, AFF3, AGO1, AHR, AIRE, AKT1, AKT2, ALDH4A1, APBA3, APLP1, AQP1, AQP3, AR, ARHGAP12, ARHGEF25, ARMCX1, ARNT, ATF4, ATG7, BACH2, BCL2L11, BCL6,
BCR, BHLHE40, BHLHE41, BIN1, BIRC5, BIRC7, BNIP3, BRCA1, BRD7, BRK1, CAV1, CCL2, CCN1, CCND1, CD5, CDC20, CDC42, CDH1, CDH13, CDK1, CDK6, CDK9, CDKN1B, CDKN1C, CDKN2A,
CDKN2D, CDX1, CDX2, CEP41, CFLAR, CIITA, CITED1, COL4A5, COL4A6, COP1, COPG2, COPS5, CPT2, CREB1, CREBBP, CTNNB1, CUX1, CXADR, CYP19A1, CYP1A1, CYP2E1, CYSLTR1, DBF4, DCC, DDX1,
DDX3X, DEAF1, DICER1, DLEU2, DMKN, DNMT3A, DSG2, E2F1, EDN1, EGFR, EGR1, EIF2AK3, EIF4E, EIF4ENIF1, ELF5, EP300, EPAS1, EPO, ERBB2, ERBB3, ERN1, ERRFI1, ESR1, ESR2, ESRRG,
ETS1, ETS2, EZH2, F3, FANCC, FANCD2, FANCL, FAP, FASLG, FERMT2, FGF1, FGF19, FGF2, FOS, FOXM1, FOXO1, FUT1, G6PD, GATA1, GLS, GLTP, GLTPP1, GNAI2, GNRHR, GREM1,
GSTP1, GTF2I, H2AX, HAMP, HBE1, HDAC2, HDAC3, HDAC9, HELLS, HES1, HEXIM1, HGF, HIF1A, HMOX1, HNF1A, HNF4A, HNRNPK, HOXA@, HOXC6, HOXC8, HPRT1, HSD3B2, HSF1, HSPA1B, HSPB1,
ICAM1, IDE, IFNG, IFNL1, IKBKE, IL10, IL2, IL6, INHA, IRF1, IRF4, ITGB1, JAM3, JUN, JUNB, KAT2B, KIT, KLF11, KLF4, KLF5, KLF6, KLRK1, KMT2C, KMT2D, LIMS1,
MAPK14, MARVELD3, MC4R, MCOLN1, MCOLN2, MDM2, MEF2A, MEST, MIF, MIR106A, MIR1247, MIR15A, MIR16-1, MIR17HG, MIR192, MIR194-1, MIR196B, MIR215, MIR221, MIR27A, MIR483, MIR605, MIR941-1, MITF, MLH1,
MMP10, MMP14, MTTP, MUC2, MUC5AC, MVP, MXD4, MYC, MYCN, MZF1, NDRG1, NFATC1, NFE2L2, NFKB1, NKX2-1, NLK, NME1, NOTCH1, NOTCH4, NPM1, NR1H3, NR1H4, NR1I2, NR2C2, NR3C1,
NR4A1, NR4A2, NR5A1, NR5A2, NTN1, NUCLEOLIN, NUP214, OCLN, P4HA2, PARK7, PAX5, PBX3, PCDH17, PDE6B, PDGFB, PECAM1, PGR, PHB1, PIK3CA, PIK3CG, PIK3R3, PLAU, PLIN2, PML, PPARA,
PPARG, PPARGC1A, PROC, PROX1, PSEN1, PSMB8, PSMB9, PTGER2, PTGER4, PTGS1, PTGS2, PTTG1, RAC1, RAD51, RAD51C, RASA1, RELA, RIPK1, RNF41, RXRA, S100A14, S100A7, SELE, SERPINA3, SERPINB5,
SET, SETD1A, SFPQ, SFRP1, SIGMAR1, SIRT1, SIX1, SLC10A2, SLC19A1, SLC26A4, SLC31A1, SLC6A4, SMAD2, SMAD3, SMAD4, SMAD5, SMAD7, SMARCA4, SMARCB1, SMURF2, SNAI1, SNAI2, SNCA, SOX9, SP1,
SP3, SPHK1, SPINK5, SREBF1, SREBF2, ST3GAL5, STAR, STAT1, STAT3, STAT6, SULT1E1, TAF1D, TERT, TFEB, TFPI2, TGFB1, TGFBR3, TH, TIAM1, TLR9, TMEM185A, TNC, TNF, TNFRSF11B, TNIP1,
TOX3, TP53, TP73, TWIST1, TXNRD1, UBE2B, UBE2C, UGT2B7, VCAM1, VEGFA, WDR82, WT1, XAF1, XBP1, XPA, XRCC6, YPEL3, ZBTB17, ZFP36
